microRNA set: negative regulation of intrinsic apoptotic signaling pathway
Species: Homo sapiens
Database: miEAA, miRPathDB GO Biological process mature

microRNAs (27):
- hsa-miR-22-3p
- hsa-miR-184
- hsa-miR-146a-5p
- hsa-miR-615-3p
- hsa-miR-143-3p
- hsa-miR-125b-5p
- hsa-miR-15b-5p
- hsa-miR-6755-5p
- hsa-miR-125a-5p
- hsa-miR-34a-5p
- hsa-miR-126-3p
- hsa-miR-424-5p
- hsa-miR-625-3p
- hsa-miR-448
- hsa-miR-133b
- hsa-miR-4804-5p
- hsa-miR-21-5p
- hsa-miR-199a-5p
- hsa-miR-708-5p
- hsa-miR-145-5p
- hsa-miR-153-3p
- hsa-miR-204-5p
- hsa-miR-744-5p
- hsa-miR-199b-5p
- hsa-miR-16-5p
- hsa-miR-138-5p
- hsa-miR-451a
